central retinal vein occlusion
Xenopus laevis, Alliance of Genome Resources disease annotations

An obstruction occurring within the central retinal vein, which is the sole venous drainage source of the retina.

Identifier: DOID:2450
Synonyms: central retinal vein thrombosis; CRVO; CRVT
Parent terms: is a retinal vein occlusion
Evidence codes: IEA electronic annotation

Associated genes (2):
- proc.L (protein C, inactivator of coagulation factors Va and VIIIa L homeolog): implicated via orthology, IEA based on PROC (Hsa)
- proc.S (protein C, inactivator of coagulation factors Va and VIIIa S homeolog): implicated via orthology, IEA based on PROC (Hsa)
